# PMC8010670-Table 7.XLSX-LPS 2 Genes-MT1G IRF6

Organism: Homo sapiens
Source: Enrichr library Rummagene transcription factors
Set type: gene sets mined from supplementary tables of open-access papers
Resource: https://rummagene.com/

Genes (59):
- VIM (vimentin)
- MXD1 (MAX dimerization protein 1)
- LILRA3 (leukocyte immunoglobulin like receptor A3)
- S100A8 (S100 calcium binding protein A8)
- VCAN (versican)
- LILRA2 (leukocyte immunoglobulin like receptor A2)
- PDE4DIP (phosphodiesterase 4D interacting protein)
- RETN (resistin)
- CD82 (CD82 molecule)
- CYSTM1 (cysteine rich transmembrane module containing 1)
- PLA2G7 (phospholipase A2 group VII)
- MMP9 (matrix metallopeptidase 9)
- TREM1 (triggering receptor expressed on myeloid cells 1)
- CCL8 (C-C motif chemokine ligand 8)
- NKG7 (natural killer cell granule protein 7)
- CXCL6 (C-X-C motif chemokine ligand 6)
- UCP2 (uncoupling protein 2)
- IL7R (interleukin 7 receptor)
- PGD (phosphogluconate dehydrogenase)
- PLSCR1 (phospholipid scramblase 1)
- S100A10 (S100 calcium binding protein A10)
- CAPG (capping actin protein, gelsolin like)
- LGALS1 (galectin 1)
- CLEC4E (C-type lectin domain family 4 member E)
- MT1X (metallothionein 1X)
- MYL12A (myosin light chain 12A)
- SLC11A1 (solute carrier family 11 member 1)
- HCK (HCK proto-oncogene, Src family tyrosine kinase)
- LILRB2 (leukocyte immunoglobulin like receptor B2)
- LILRB1 (leukocyte immunoglobulin like receptor B1)
- MYL12B (myosin light chain 12B)
- FPR1 (formyl peptide receptor 1)
- CTSH (cathepsin H)
- SEC62 (SEC62 preprotein translocation factor)
- SLC7A11 (solute carrier family 7 member 11)
- LILRB5 (leukocyte immunoglobulin like receptor B5)
- S100A9 (S100 calcium binding protein A9)
- CD300E (CD300e molecule)
- LILRA1 (leukocyte immunoglobulin like receptor A1)
- CCL7 (C-C motif chemokine ligand 7)
- MRPS6 (mitochondrial ribosomal protein S6)
- CXCL5 (C-X-C motif chemokine ligand 5)
- CTSB (cathepsin B)
- GLUL (glutamate-ammonia ligase)
- CYP1B1 (cytochrome P450 family 1 subfamily B member 1)
- PPBP (pro-platelet basic protein)
- MYL6 (myosin light chain 6)
- MCEMP1 (mast cell expressed membrane protein 1)
- MT2A (metallothionein 2A)
- CLIC1 (CLIC family member 1)
- MGST3 (microsomal glutathione S-transferase 3)
- C5AR1 (complement C5a receptor 1)
- LILRA6 (leukocyte immunoglobulin like receptor A6)
- TALDO1 (transaldolase 1)
- LILRA4 (leukocyte immunoglobulin like receptor A4)
- TMEM50A (transmembrane protein 50A)
- SAMSN1 (SAM domain, SH3 domain and nuclear localization signals 1)
- CD163 (CD163 molecule)
- NINJ1 (ninjurin 1)

Study: PMC8010670
